Gene set: Host Interactions of HIV factors
Species: Homo sapiens
Database: Harmonizome dataset Reactome Pathways 2024
Link: https://reactome.org/PathwayBrowser/#/R-HSA-162909
Set type: pathway
Association: protein-pathway associations from curated pathways
Measurement: association by literature curation

Genes (118):
- AAAS (aladin WD repeat nucleoporin)
- ADRM1 (ADRM1 26S proteasome ubiquitin receptor)
- AP1B1 (adaptor related protein complex 1 subunit beta 1)
- AP1G1 (adaptor related protein complex 1 subunit gamma 1)
- AP1M1 (adaptor related protein complex 1 subunit mu 1)
- AP1M2 (adaptor related protein complex 1 subunit mu 2)
- AP1S1 (adaptor related protein complex 1 subunit sigma 1)
- AP1S2 (adaptor related protein complex 1 subunit sigma 2)
- AP1S3 (adaptor related protein complex 1 subunit sigma 3)
- AP2A1 (adaptor related protein complex 2 subunit alpha 1)
- AP2A2 (adaptor related protein complex 2 subunit alpha 2)
- AP2B1 (adaptor related protein complex 2 subunit beta 1)
- AP2M1 (adaptor related protein complex 2 subunit mu 1)
- AP2S1 (adaptor related protein complex 2 subunit sigma 1)
- APOBEC3G (apolipoprotein B mRNA editing enzyme catalytic subunit 3G)
- ARF1 (ARF GTPase 1)
- ATP6V1H (ATPase H+ transporting V1 subunit H)
- B2M (beta-2-microglobulin)
- BANF1 (barrier to autointegration nuclear assembly factor 1)
- BTRC (beta-transducin repeat containing E3 ubiquitin protein ligase)
- CCNT1 (cyclin T1)
- CD247 (CD247 molecule)
- CD28 (CD28 molecule)
- CD4 (CD4 molecule)
- CD8B (CD8 subunit beta)
- CDK9 (cyclin dependent kinase 9)
- CUL5 (cullin 5)
- DOCK2 (dedicator of cytokinesis 2)
- ELMO1 (engulfment and cell motility 1)
- ELOB (elongin B)
- ELOC (elongin C)
- FYN (FYN proto-oncogene, Src family tyrosine kinase)
- HCK (HCK proto-oncogene, Src family tyrosine kinase)
- HLA-A (major histocompatibility complex, class I, A)
- HMGA1 (high mobility group AT-hook 1)
- KPNA1 (karyopherin subunit alpha 1)
- KPNB1 (karyopherin subunit beta 1)
- LCK (LCK proto-oncogene, Src family tyrosine kinase)
- NDC1 (NDC1 transmembrane nucleoporin)
- NPM1 (nucleophosmin 1)
- NUP107 (nucleoporin 107)
- NUP133 (nucleoporin 133)
- NUP153 (nucleoporin 153)
- NUP155 (nucleoporin 155)
- NUP160 (nucleoporin 160)
- NUP188 (nucleoporin 188)
- NUP205 (nucleoporin 205)
- NUP210 (nucleoporin 210)
- NUP214 (nucleoporin 214)
- NUP35 (nucleoporin 35)
- NUP37 (nucleoporin 37)
- NUP42 (nucleoporin 42)
- NUP43 (nucleoporin 43)
- NUP50 (nucleoporin 50)
- NUP54 (nucleoporin 54)
- NUP58 (nucleoporin 58)
- NUP62 (nucleoporin 62)
- NUP85 (nucleoporin 85)
- NUP88 (nucleoporin 88)
- NUP93 (nucleoporin 93)
- NUP98 (nucleoporin 98 and 96 precursor)
- PACS1 (phosphofurin acidic cluster sorting protein 1)
- PAK2 (p21 (RAC1) activated kinase 2)
- POM121 (POM121 transmembrane nucleoporin)
- POM121C (POM121 transmembrane nucleoporin C)
- PPIA (peptidylprolyl isomerase A)
- PSIP1 (PC4 and SRSF1 interacting protein 1)
- PSMA1 (proteasome 20S subunit alpha 1)
- PSMA2 (proteasome 20S subunit alpha 2)
- PSMA3 (proteasome 20S subunit alpha 3)
- PSMA4 (proteasome 20S subunit alpha 4)
- PSMA5 (proteasome 20S subunit alpha 5)
- PSMA6 (proteasome 20S subunit alpha 6)
- PSMA7 (proteasome 20S subunit alpha 7)
- PSMB1 (proteasome 20S subunit beta 1)
- PSMB2 (proteasome 20S subunit beta 2)
- PSMB3 (proteasome 20S subunit beta 3)
- PSMB4 (proteasome 20S subunit beta 4)
- PSMB5 (proteasome 20S subunit beta 5)
- PSMB6 (proteasome 20S subunit beta 6)
- PSMB7 (proteasome 20S subunit beta 7)
- PSMC1 (proteasome 26S subunit, ATPase 1)
- PSMC2 (proteasome 26S subunit, ATPase 2)
- PSMC3 (proteasome 26S subunit, ATPase 3)
- PSMC4 (proteasome 26S subunit, ATPase 4)
- PSMC5 (proteasome 26S subunit, ATPase 5)
- PSMC6 (proteasome 26S subunit, ATPase 6)
- PSMD1 (proteasome 26S subunit, non-ATPase 1)
- PSMD11 (proteasome 26S subunit, non-ATPase 11)
- PSMD12 (proteasome 26S subunit, non-ATPase 12)
- PSMD13 (proteasome 26S subunit, non-ATPase 13)
- PSMD14 (proteasome 26S subunit, non-ATPase 14)
- PSMD2 (proteasome 26S subunit ubiquitin receptor, non-ATPase 2)
- PSMD3 (proteasome 26S subunit, non-ATPase 3)
- PSMD6 (proteasome 26S subunit, non-ATPase 6)
- PSMD7 (proteasome 26S subunit, non-ATPase 7)
- PSMD8 (proteasome 26S subunit, non-ATPase 8)
- RAC1 (Rac family small GTPase 1)
- RAE1 (ribonucleic acid export 1)
- RAN (RAN, member RAS oncogene family)
- RANBP1 (RAN binding protein 1)
- RANBP2 (RAN binding protein 2)
- RANGAP1 (Ran GTPase activating protein 1)
- RBX1 (ring-box 1)
- RCC1 (regulator of chromosome condensation 1)
- RPS27A (ribosomal protein S27a)
- SEC13 (SEC13 homolog, nuclear pore and COPII component)
- SEH1L (SEH1 like nucleoporin)
- SEM1 (SEM1 26S proteasome subunit)
- SKP1 (S-phase kinase associated protein 1)
- SLC25A4 (solute carrier family 25 member 4)
- SLC25A5 (solute carrier family 25 member 5)
- SLC25A6 (solute carrier family 25 member 6)
- TPR (translocated promoter region, nuclear basket protein)
- UBA52 (ubiquitin A-52 residue ribosomal protein fusion product 1)
- UBB (ubiquitin B)
- UBC (ubiquitin C)
- XPO1 (exportin 1)
